# Usher syndrome type 1G

Organism: Danio rerio
Source: Alliance of Genome Resources disease annotations
Evidence codes: IEA electronic annotation

An Usher syndrome type 1 that has material basis in caused by homozygous or compound heterozygous mutation in the USH1G gene on chromosome 17q25.

Associated genes (2):
- ush1ga (Usher syndrome 1Ga (autosomal recessive)): implicated via orthology, IEA based on USH1G (Hsa), Ush1g (Mmu)
- ush1gb (Usher syndrome 1Gb (autosomal recessive)): implicated via orthology, IEA based on USH1G (Hsa), Ush1g (Mmu)

Identifier: DOID:0110834
Synonyms: USH1G; Usher syndrome type IG
Parent terms: is a Usher syndrome type 1
